Organism: Homo sapiens
Source: Enrichr library Human Gene Atlas
Set type: genes expressed above or below average in a tissue or tissue sample
Resource: http://biogps.org/downloads/

Genes (272):
MTMR2, BMPER, STC2, NID2, ANKRD40CL, LAMC1, GPALPP1, SERPINE1, DNAI2, SULT1E1, LAMA2, BGN, TGFB2, STOM, NTN4, DCAF13, ST20, P3H4, BRWD1, MSR1, LOC100129656, MRTFA, LATS1, HLA-DOA, SGCB,
IL1R1, SNRNP200, DOCK9, NCLN, ADAMTS8, MAP3K13, IBSP, TBCE, THAP9, NPAP1, TPM4, PHLDA1, CALU, DNAH9, EPS8L1, PPIAL4A, RPS6KA6, TP53I11, ART1, AMACR, MMP16, ADARB2, RAB40B, TLX3, CNTFR,
TM4SF1, EDN1, PRSS23, NR0B1, HTR7, KCNF1, B3GALT2, CABP2, GTPBP10, ACAN, XRCC4, TDRD3, ZNF613, RABEP1, CFAP410, PSEN2, UNC5B, EPO, UGGT2, PTGER3, LSG1, B9D1, NFYA, AXL, CHRNG,
PRDM12, CPM, LOX, ZNF480, PTTG2, CREB3L1, NDUFAF7, NCBP1, ABO, PLCH1, PCCA, HRH2, TUT1, RAB3GAP2, TUBGCP5, TMCO6, RPL7, CCDC80, PDLIM7, SOST, SPARC, NR5A2, TGFBI, MROH9, DOCK10,
IQCK, IL6ST, AGBL3, PLD1, HSPG2, CDH2, SENP6, F2R, EFEMP1, PVR, SS18, TNFRSF10D, CCN2, BTF3P12, OTUB2, PDLIM5, MTAP, GALNT2, SIKE1, TTLL5, KIF22, TBX1, ACOT11, SERPINE2, SLC24A1,
TNFRSF10B, NUS1P3, ADORA2B, GNRH1, CCL17, OR2H1, RNMT, ZNF589, IFT70A, MPZL1, VHL, OPRM1, SNCG, ZNF205-AS1, MMP14, ZNF780B, DHRS9, NT5DC2, POSTN, WWTR1, FAM66D, EYA3, WDHD1, IL9R, NEK7,
PLEKHM1, CKAP4, LOXL1, ATP6V0E1, L3MBTL1, RHOBTB3, SLC7A11, ADRA1A, MFAP2, COPS8, AAMDC, CDH6, MYRF, NDUFAF5, MDM2, SORBS1, GRIK1, TAF1A, CDH13, AFAP1, MARCKS, SPACA1, COL5A1, IBTK, GRM1,
EVI5, LOC100288944, RPL10, BMP6, COL6A1, LPAR4, FNDC3B, ECE1, USP22, CTAG2, TXNRD1, RARB, POLR3G, FN1, ANKRD50, ADCY10, TPR, FSTL1, DICER1, BRCA2, TNKS, MAP1A, PCDH10, BTF3P11, NAB1,
MKRN3, P3H1, WDR1, EDIL3, OSMR, ZNF221, CIZ1, NFIB, POGLUT2, COL1A1, KRAS, SNHG20, PSMD4, CDC14A, DPYSL3, RNF6, GCFC2, ECT2, NRP1, ENO1, LOC1720, ALDOAP2, RARA, SULF1, ENG,
AP4E1, H3C11, KIF25-AS1, CAT, TOR1AIP1, XYLB, SERPINH1, BIRC7, ZCCHC14, NF2, HOMER3, SPAG8, TICAM1, CLIC4, NLGN4Y, EIF5A, FOSL2, HOXD3, SEMA3C, BCL2L11, HHIP, HAPLN1, LARGE1, ATP13A3, ERG28,
RAB7A, JAG1, SLC39A9, MCU, LOC100287590, THBS1, GPC1, ZNF155, FH, TEK, PLK2, GTPBP1, TCL6, LOXL2, EXT1, SOX17, CUL3, IFT38, SMIM2, SLC16A5, COL5A2, COL13A1

Gene list: CardiacMyocytes
